Organism: Danio rerio
Source: ZFIN single-gene phenotypes, by affected structure or process
Aspect: zebrafish anatomy

Genes whose perturbation gives this phenotype (3):
- tshba (thyroid stimulating hormone subunit beta a): (swim bladder inflation delayed) tshba<ihb570/ihb570> (AB) ZDB-PUB-210828-23; (decreased ratio whole organism) tshba<ihb570/ihb570> (AB) ZDB-PUB-210828-23
- ihha (Indian hedgehog signaling molecule a): (absent) ihha<hu2131/hu2131>; sqet332Et ZDB-PUB-110921-30
- tpo (thyroid peroxidase): (uninflated) tpo<zf3605/zf3605> (TU) ZDB-PUB-220405-2

Phenotype: anterior chamber swim bladder
The anterior compartment of the swim bladder is thought to have acoustic resonance properties that play a key role in audition.  It is connected to the posterior chamber via the ductus communicans.
Identifier: ZFA:0001277
Synonyms: camera arerea weberiana
Parent terms: is a anatomical entity; is a multi-tissue structure; part of swim bladder
